Organism: Homo sapiens
Source: Gene Ontology annotations
Aspect: biological process
Evidence codes: IMP mutant phenotype

Genes annotated directly (1):
- METTL4 (methyltransferase 4, N6-adenosine): involved in, IMP PMID:32183942

Further genes annotated to more specific terms (3):
LIG3 ENDOG SSBP1

GO term: regulation of mitochondrial DNA replication
Any process that modulates the rate, frequency or extent of the process in which new strands of DNA are synthesized in the mitochondrion.
Identifier: GO:0090296
Parent terms: is a regulation of DNA-templated DNA replication; is a regulation of mitochondrial DNA metabolic process
Regulates: regulates mitochondrial DNA replication
Child terms with annotated genes: positive regulation of mitochondrial DNA replication (2); negative regulation of mitochondrial DNA replication (1)
